# sphingomyelin metabolic process (GO:0006684)

Organism: Caenorhabditis elegans
Source: WormEnrichr library GO Biological Process AutoRIF
Set type: genes linked to the term through PubMed papers that mention both

Genes (21):
cka-2, acs-20, daf-2, rrf-1, hyl-1, age-1, asm-3, cgt-1, daf-18, algn-8, cgt-3, cpl-1, ccz-1, cgt-2, asm-1, asm-2, hyl-2, acs-22, ptl-1, daf-16, alfa-1
